Organism: Homo sapiens
Source: Harmonizome dataset GO Biological Process Annotations 2023
Set type: biological process
Association: gene-biological process associations from curated gene annotations
Measurement: association by literature curation

Genes (29):
- ARFGEF1 (ARF guanine nucleotide exchange factor 1)
- ARPIN (actin related protein 2/3 complex inhibitor)
- CAV3 (caveolin 3)
- CLASP1 (cytoplasmic linker associated protein 1)
- CORO1A (coronin 1A)
- CYRIB (CYFIP related Rac1 interactor B)
- FKBP4 (FKBP prolyl isomerase 4)
- HIP1R (huntingtin interacting protein 1 related)
- IQCJ-SCHIP1 (IQCJ-SCHIP1 readthrough)
- KANK1 (KN motif and ankyrin repeat domains 1)
- KANK3 (KN motif and ankyrin repeat domains 3)
- KANK4 (KN motif and ankyrin repeat domains 4)
- LIMA1 (LIM domain and actin binding 1)
- MYADM (myeloid associated differentiation marker)
- PFN1 (profilin 1)
- PFN2 (profilin 2)
- PIK3CA (phosphatidylinositol-4,5-bisphosphate 3-kinase catalytic subunit alpha)
- PLEKHH2 (pleckstrin homology, MyTH4 and FERM domain containing H2)
- PRKCD (protein kinase C delta)
- PRKN (parkin RBR E3 ubiquitin protein ligase)
- SHANK1 (SH3 and multiple ankyrin repeat domains 1)
- SHANK3 (SH3 and multiple ankyrin repeat domains 3)
- SLIT2 (slit guidance ligand 2)
- SMAD4 (SMAD family member 4)
- SSH1 (slingshot protein phosphatase 1)
- SSH2 (slingshot protein phosphatase 2)
- SSH3 (slingshot protein phosphatase 3)
- TWF1 (twinfilin actin binding protein 1)
- TWF2 (twinfilin actin binding protein 2)

Gene set: negative regulation of cytoskeleton organization
Any process that stops, prevents, or reduces the frequency, rate or extent of the formation, arrangement of constituent parts, or disassembly of cytoskeletal structures. (Gene Ontology, GO_0051494)
Link: http://amigo.geneontology.org/amigo/term/GO_0051494
